Organism: Homo sapiens
Source: Enrichr library DepMap WG CRISPR Screens Broad CellLines 2019
Set type: genes whose CRISPR knockout reduces the fitness of a cancer cell line
Resource: https://depmap.org/

Genes (444):
ABCG1, ABHD17A, ABT1, ACD, ACOT12, ACTG1, ACTR3, ACTR5, ADAT3, ADCY3, ALG8, ALKBH5, ALX3, AMBRA1, ANKRD11, ANKRD17, ANKRD31, ANKRD39, ANKRD54, AP4S1, APC, ARFGAP2, ARHGEF7, ARSB, ASF1B,
ASNS, ASPM, ASS1, ATG16L2, ATP1B3, ATP2B4, ATP5MG, ATP5PF, ATPAF2, B4GALT3, BCAS3, BIRC6, BMPR2, BPTF, BRAP, BRD2, BRIP1, BRMS1, BSCL2, BTF3, C11orf68, C1orf56, C1QTNF9B, C2orf68, C8orf33,
CAND1, CAPN9, CASTOR3P, CBLN1, CCDC142, CCDC85B, CCND2, CCSAP, CD2BP2, CD300LG, CD5, CDC42SE1, CDK4, CDKL2, CDX2, CENPP, CENPV, CEP152, CEP55, CEP68, CEP97, CFAP300, CHKA, CHLSN, CHST4,
CILP2, CIMAP2, CLDN4, CLK2, CMIP, CNTNAP1, COA3, COA5, COA6, COG6, COMT, COP1, COQ5, CORO6, COX10, COX11, COX18, COX4I1, COX6A1, COX6B1, CPAMD8, CPNE6, CS, CST6, CTC1,
CTDNEP1, CTNNB1, CWC25, CXCL1, CXCL3, CYFIP1, CYP4B1, DAZAP2, DDN, DDX39B, DET1, DHX29, DIPK1A, DLG4, DLST, DNAJA1, DNAJC13, DNM1, DOLPP1, DPF2, DPM3, DRG2, EDEM2, EED, EEF1AKMT2,
EEF1AKMT3, EFHC1, EGFR, EIF2AK4, ELMOD3, ENSA, EPC2, ERBB2, ETNK2, FAHD2A, FBXO47, FH, FIS1, FLT3LG, FOSL1, FOXL2, FOXRED1, FSCN2, FZD9, GAB2, GABPB1, GAD1, GALK1, GAS2L2, GGT1,
GID4, GNS, GOLGA6D, GOLGA6L10, GOLGA6L6, GON4L, GORASP1, GPHRA, GPR137, GPR87, GTF2H2, H1-4, H2AC14, H2AC18, H2AC21, H2BC18, H2BC21, HAPLN2, HAX1, HNRNPA0, HOMER3, HOXB7, HOXC6, HROB, HS6ST1,
HSP90AB1, HSPA4, IBA57, IFNLR1, IFT57, IL36G, INO80B, INS, IQCF1, IRF2BP2, IRS2, JHY, JUNB, JUND, KCNK4, KEAP1, KGD4, KIF18B, KIF2C, KLF5, KLHDC8A, KMT2D, KPNA6, KRT17, KRTAP5-9,
LATS2, LCMT1, LCN10, LGALS9B, LIG3, LIN54, LINC02875, LIPT1, LOXL3, LRRC25, LRRC37A2, LRRC73, LRRC75A, LRWD1, LSM14A, LTB4R, LTB4R2, LTBP3, LUC7L2, MACIR, MAFG, MAP2K7, MAP3K11, MAP3K21, MARCHF5,
MED27, MEN1, MEPE, METTL23, MEX3A, MINDY1, MIX23, MMP28, MPP3, MRM2, MRPL1, MRPL23, MRPL24, MRPL37, MRPL47, MRPL51, MRPS18C, MSRB1, MTERF4, MUS81, MYB, MYG1, NARS2, NBPF15, NBPF6,
NDUFAF7, NDUFB9, NDUFC2, NDUFS1, NDUFS8, NEMF, NFKBIA, NGDN, NPIPA5, NPIPB6, NRAS, NSUN4, NXT1, OGA, OGDH, OR2A1, OR4D9, OR5AU1, OS9, OSBPL7, OVOL2, PACS1, PAICS, PALB2, PAQR3,
PCNX3, PDE12, PDS5A, PDZK1IP1, PFAS, PGAP3, PGBD4, PGBDF, PGPEP1, PHKG1, PIGL, PIGO, PIGS, PIK3CA, PIP, PLAC8L1, PMEL, POGLUT1, POLR1G, POTEC, POTEI, POTEM, PPIAL4D, PPM1D, PPP1R14B,
PPP1R14C, PRCC, PRODH, PRPF39, PRSS50, PSAT1, PSMD9, PSPC1, PTMA, PTP4A2, PYGM, PYURF, RAB10, RAB1B, RAD1, RAD51B, RANBP1, RB1CC1, RBM23, RBM33, RBX1, REC8, RELA, RER1, RETNLB,
RFFL, RHOD, RIF1, RNF103, RNF181, RNF6, RNPEP, RPL22L1, RPL35A, RPP25L, RPS10, RSAD1, RTKN, RTN4RL2, S100A11, SAMD4B, SATB2, SCGB1D1, SCNM1, SCRN2, SEPHS1, SERINC4, SGPP1, SH3RF2, SKAP1,
SLBP, SLC16A5, SLC25A22, SLC30A9, SLC38A2, SLC39A10, SLC4A1, SMARCC1, SMUG1, SNRPA, SOX10, SP9, SPMAP2L, SREBF1, SREK1, ST20, STEAP2, STX4, TAF1A, TAF6L, TBC1D28, TBC1D29P, TBX3, TEAD3, TEF,
TEFM, TEKT2, TEPSIN, TESK1, TIMM17A, TIMM8B, TIPRL, TLCD1, TM7SF2, TMEM127, TMEM143, TMEM167A, TMEM53, TMEM82, TMEM97, TMT1A, TNFRSF8, TNXB, TOMM70, TPBGL, TRIM48, TRIM49C, TRIP12, TRIP13, TRMT10C,
TRMT6, TRMT61A, TRNAU1AP, TRPV2, TSGA10, TTLL11, TUBA1A, TUBA4A, TUBB4B, TUBG2, TVP23C, TWF1, TYMS, UBE2C, UBE2S, UCK2, UNC119B, UNC80, USP19, UTP6, UVRAG, VAT1, VEGFB, VPS45, VPS72,
VSTM5, WARS2, WBP1L, WDTC1, WRN, XKR7, XYLT2, YME1L1, ZBTB39, ZFP57, ZNF100, ZNF133, ZNF169, ZNF335, ZNF367, ZNF771, ZNG1A, ZNHIT1, ZSWIM7

Set: CCK-81
